# LEF1 (lymphoid enhancer binding factor 1)

Organism: Homo sapiens
Source: ChEA3 tissue library, endocrine glands
Content: genes co-expressed with the factor in samples of this tissue

Co-expressed genes (300):
DAAM2, AGAP4, AGAP12P, GPS2, FBH1, GNG2, RP11-1305N21.3, FGF11, RP11-848G14.2, MRPS31, RP3-406A7.3, RP11-1277A3.2, AGAP13P, POMT1, CWC15, CSNK1A1P1, PLCL2, RP11-545E8.1, C14orf180, CTD-2090I13.3, RPS8P3, RP11-40H20.5, RPS4XP16, NBPF1, RP11-464D20.2,
RP11-472I20.5, RP11-466F5.3, GHRL, GAPDHS, TRGV4, HSD17B11, MED4, ANOS2P, RPL31P49, LRRC75A, CYP4F29P, RP1-37E16.12, ARL2BP, HHIP, NPPA, GCSHP3, RPL23AP32, GLUD1P2, TSTD3P, AOX2P, RP11-104G3.2, FMO2, CIDEC, HMGN2P32, PPP1R2P10,
PCDH15, RP11-159D12.5, ORAI3, PLAC1, DACH1, RP11-162A23.5, JAZF1, ESRRAP2, RP11-170M17.2, RPL26P37, ATF7, RPS10P16, BRD3OS, AC092651.1, ZNF518A, KCNJ8, AC009120.3, PDXDC2P, STPG2, DNAJB13, RP11-345P4.6, POLDIP2, RBM4B, FBXO40, RPP25,
POLR1HASP, CD101, TBC1D14, TAS2R12P, ADAD2, SUGT1P3, RP11-399N22.3, NLK, PPIEL, KCNN3, LMAN1L, DPYS, ZNF883, MEF2C, HOXA3, KCNJ5, METTL21EP, HHLA2, ELOA, CTNNA3, PAIP2, PPP1R42, PLGLB1, RP11-436H11.1, POLR1H,
BTG1P1, BMS1P7, AC027612.6, GAPDHP67, SLC8A1, CIBAR1, ACSM5, GS1-259H13.13, RPS20P14, RP11-419C5.2, MERTK, RP11-496H1.1, RP11-274B21.13, CCN3, HSPE1P18, CALHM6, CACNA1C, FCGR1A, ZBED1, AGAP9, NUPR2, AC243756.1, ARL6IP4, PINK1, ZFTA,
BMS1P1, PCED1B, RP11-520P18.1, RP11-445N18.3, RP4-777O23.3, CTD-2290C23.2, SASH3, NUDT3, ST7, UCHL3, RNASE2, IDI2, VSTM2A, KIZ, LRRC8B, RPL7P39, RPL7P60, MRPL46, PARGP1, PTCHD3P1, RPS15AP11, SUGT1P1, SUGT1, MBL1P, RP11-297B17.2,
RP11-163G10.2, AGAP6, GFOD3P, NPM1P30, FLVCR2, UBA52P5, RP11-55J15.2, GOLM2, PEX1, KIF28P, ADIPOQ, PSAT1P1, FAM153B, KDM8, CDR1, RP11-497K15.1, RP11-709P2.1, RP11-23J9.7, NPIPP1, SYNM, KIAA0040, YWHAEP7, KCNJ10, PARG, C16orf82,
RPL35AP31, MSH5-SAPCD1, UBE2Q2P2, AC093698.1, RP11-157F20.1, RP11-206L10.8, TRPC5OS, TPT1P7, RP5-1118D24.2, CECR7, CAPN3, CTD-2104P17.1, IFNG, XXBAC-BPG32J3.20, CTD-2046J7.1, TRBV27, HMGB1P35, OGFOD2, CLEC12B, KLRA1P, TRGV2, RP11-403I13.4, PRB3, ATP5F1AP1, ENO4,
BP-2171C21.2, PCBP2, COX7A2P2, MRPS31P5, ZNF337, MYG1, BMS1P4, COCH, UGT2B17, RNY4P13, RP11-495P10.10, RP11-440K22.1, ADH1C, RP11-451G4.2, NAP1L1P3, RPS21P4, AP000354.2, NKAPP1, CXorf51B, NAP1L4P3, RPL23AP87, AC096579.13, RP11-611O2.3, RPL3P9, DDN,
PFN1P6, RP5-937E21.8, RP11-84A14.6, LDB2, IFITM4P, RP11-551L14.8, NBPF5P, BMS1P21, PPP1R2B, TUBA3D, VMA12, RP11-140L24.3, BMS1P3, CCDC179, CFAP99, TTC36, LMO7DN, RP1-172N19.1, CALML3, SURF1, BMS1, TEX21P, SLC25A24P1, SPINK7, ADAM7,
SRP54-AS1, RPL9P32, RP11-96L14.8, HSFY2, NUP37, ANTXRLP1, ENPP7P4, MRPL36, AGTR1, RP11-382B18.5, SAA2-SAA4, TPSG1, AL078584.1, CD99P1, CTD-2313N18.7, DEFB109B, RP11-794P6.2, DEFB109A, RPL5P7, MRPL35P3, RPL23AP1, RP11-303G3.6, ANKRD62P1, PPP1R2P1, ADAMTS17,
MT1X, RP11-322N21.2, ENPP7P1, SNRPC, ASB4, TRIM54, RP11-23J9.6, MCMDC2, HAPSTR1, RP11-402G3.5, SAA1, RP3-465N24.5, RPL6P30, RP11-504P24.3, RP11-369J21.13, H3-4, RP11-402G3.3, XX-FW81066F1.2, SSPN, ZNF536, CTD-2036J7.1, RP11-249L12.1, DEFB109D, RP11-248C1.3, ZNF174
